lipid kinase activity (GO:0001727)
Homo sapiens, miEAA, GO Annotations indirect mature

microRNAs (19):
hsa-miR-129-2-3p, hsa-miR-125b-5p, hsa-miR-124-3p, hsa-miR-659-3p, hsa-miR-3671, hsa-miR-484, hsa-miR-4709-3p, hsa-miR-129-1-3p, hsa-miR-4780, hsa-miR-203a-3p, hsa-miR-3646, hsa-miR-149-5p, hsa-miR-4433a-3p, hsa-miR-4762-5p, hsa-miR-4635, hsa-miR-506-3p, hsa-miR-607, hsa-miR-4699-5p, hsa-miR-676-5p
